Organism: Homo sapiens
Source: Gene Ontology annotations
Aspect: molecular function
Evidence codes: IEA electronic annotation

Genes annotated directly (1):
- SCGB1A1 (secretoglobin family 1A member 1): enables, IEA

GO term: polychlorinated biphenyl binding
Binding to a polychlorinated biphenyl (PCB), a biphenyl compound containing between 2 and 10 chlorine atoms attached to the two benzene rings.
Identifier: GO:0097160
Synonyms: PCB binding; polychlorobiphenyl binding
Parent terms: is a binding
